# Ssrp1 (structure specific recognition protein 1)

Organism: Mus musculus
Source: RegNetwork

Targets (3):
H3f3a, Nanog, Pou5f1
